Organism: Caenorhabditis elegans
Source: WormEnrichr library Phenotypes WormBase 2018
Set type: genes associated with a phenotype

Genes (56):
- 21ur-11728 (ncRNA)
- acd-5 (DEgenerin Like)
- acr-10 (AcetylCholine Receptor)
- acr-21 (AcetylCholine Receptor)
- acr-3 (Acetylcholine receptor subunit beta-type acr-3)
- acr-6 (AcetylCholine Receptor)
- daf-5 (Ski protein homolog)
- dop-3 (Dopamine receptor 3)
- egas-2 (EGF-like domain-containing protein)
- egas-3 (EGF-like domain-containing protein)
- egl-15 (Myoblast growth factor receptor egl-15;receptor protein-tyrosine kinase)
- egl-33
- egl-36 (Potassium voltage-gated channel protein egl-36)
- flp-13 (SPSAVPLIRF-amide)
- flp-16 (GQTFVRF-amide)
- flp-21 (GLGPRPLRF-amide)
- gpa-1 (Guanine nucleotide-binding protein alpha-1 subunit)
- gpa-10 (Guanine nucleotide-binding protein alpha-10 subunit)
- gpa-11 (Guanine nucleotide-binding protein alpha-11 subunit)
- gpa-12 (Guanine nucleotide-binding protein alpha-12 subunit)
- gpa-4 (Guanine nucleotide-binding protein alpha-4 subunit)
- gpa-6 (Guanine nucleotide-binding protein alpha-6 subunit)
- ins-27 (INSulin related)
- ins-28 (INSulin related)
- lov-1 (Location of vulva defective 1)
- mec-10 (Degenerin mec-10)
- nhr-95 (Nuclear Hormone Receptor family)
- npr-11 (Putative neuropeptide Y receptor 11)
- npr-13 (G-protein coupled receptors family 1 profile domain-containing protein;G_PROTEIN_RECEP_F1_2 domain-containing protein)
- npr-3 (Neuropeptide receptor 3)
- npr-4 (G-protein coupled receptors family 1 profile domain-containing protein)
- npr-5 (G-protein coupled receptors family 1 profile domain-containing protein)
- ocr-4 (Ion transport domain-containing protein)
- ser-1 (G-protein coupled receptors family 1 profile domain-containing protein)
- ser-4 (G-protein coupled receptors family 1 profile domain-containing protein)
- snf-4 (pseudo)
- snf-5 (Sodium-dependent transporter snf-5)
- snf-9 (Sodium-dependent nutrient amino acid transporter 1)
- T19C4.12 (ncRNA)
- T19C4.17 (ncRNA)
- T19C4.19 (ncRNA)
- T19C4.t1 (tRNA-Leu)
- trp-2 (Transient receptor ion channel domain-containing protein)
- unc-1 (Band 7 domain-containing protein;Protein unc-1)
- unc-105 (Degenerin-like protein unc-105)
- unc-118
- unc-127
- unc-14 (RUN domain-containing protein)
- unc-16 (JNK-interacting protein)
- unc-29 (Acetylcholine receptor subunit beta-type unc-29)
- unc-31 (Calcium-dependent secretion activator)
- unc-32 (V-type proton ATPase 116 kDa subunit a 1)
- unc-34 (VASP tetramerization domain-containing protein;VASP_tetra domain-containing protein;WH1 domain-containing protein)
- unc-44 (AO66 ankyrin;Ankyrin-2;Trans-sialidase;UNC-44;ZU5 domain-containing protein)
- unc-76 (MitMem_reg domain-containing protein;UNC-76)
- unc-8 (Degenerin unc-8)

Gene set: body posture amplitude variant WBPhenotype:0002291
